TBX4 (Homo sapiens): relations recorded in MSigDB transcription factor motif sets

TBX4 has its expression controlled by FOXA1; FOXA2; FOXC1; FOXD1; FOXF2; FOXI1; FOXO1; FOXO3; FOXO4; FOXQ1; GATA1; GATA6; GFI1; MEIS1; MYC.